Organism: Homo sapiens
Source: Harmonizome dataset HMDB Metabolites of Enzymes
Set type: metabolite
Association: protein-metabolite associations by manual literature curation
Measurement: association by literature curation

Genes (34):
CES1 APOA5 CPT2 CD36 PLB1 APOC3 LIPA P4HB MOGAT1 MTTP APOB LIPF PNLIPRP1 PNPLA3 APOE CPT1B DGAT2 SLC27A1 PNLIP LIPE LIPC APOA4 MOGAT3 CPT1A CEL
MOGAT2 PNLIPRP2 DGAT1 CETP LIPG APOA1 LPL MGLL PNPLA4

Gene list: TG(20:0/22:2(13Z,16Z)/18:3(9Z,12Z,15Z))
Link: http://www.hmdb.ca/metabolites/HMDB46016
